fatty acid alpha-oxidation
Homo sapiens, Harmonizome dataset GO Biological Process Annotations 2015

A metabolic pathway by which 3-methyl branched fatty acids are degraded. These compounds are not degraded by the normal peroxisomal beta-oxidation pathway, because the 3-methyl blocks the dehydrogenation of the hydroxyl group by hydroxyacyl-CoA dehydrogenase. The 3-methyl branched fatty acid is converted in several steps to pristenic acid, which can then feed into the beta-oxidative pathway. (Gene Ontology, GO_0001561)

Link: http://amigo.geneontology.org/amigo/term/GO:0001561
Set type: biological process

Genes (6):
HACL1 HAO1 PEX13 PHYH SLC25A17 SLC27A2
